Organism: Homo sapiens
Source: Harmonizome dataset Reactome Pathways 2014
Set type: pathway

Genes (9):
- STARD6 (StAR related lipid transfer domain containing 6)
- STARD4 (StAR related lipid transfer domain containing 4)
- STARD5 (StAR related lipid transfer domain containing 5)
- FDX2 (ferredoxin 2)
- AKR1B1 (aldo-keto reductase family 1 member B)
- FDX1 (ferredoxin 1)
- STAR (steroidogenic acute regulatory protein)
- CYP11A1 (cytochrome P450 family 11 subfamily A member 1)
- FDXR (ferredoxin reductase)

Set: Pregnenolone biosynthesis
Link: http://www.reactome.org/PathwayBrowser/#/R-HSA-196108
